Disease: anterior segment dysgenesis 2
Species: Saccharomyces cerevisiae S288C
Database: Alliance of Genome Resources disease annotations
Description: An anterior segment dysgenesis that has material basis in homozygous, compound heterozygous, or heterozygous mutation in the FOXE3 gene on chromosome 1p33.
Identifier: DOID:0080607
Synonyms: ASGD2; congenital absence of lens; congenital aphakia; congenital primary aphakia; CPA; CPAK
Parent terms: is a autosomal recessive disease; is a anterior segment dysgenesis; is a Aphakia
Evidence codes: IEA electronic annotation

Associated genes (1):
- FKH1 (forkhead family transcription factor FKH1): implicated via orthology, IEA based on FOXE3 (Hsa)
